Organism: Homo sapiens
Source: miEAA, GO Annotations indirect mature

microRNAs (58):
hsa-miR-1233-5p hsa-miR-6893-5p hsa-miR-6787-3p hsa-miR-766-5p hsa-miR-6878-5p hsa-miR-6825-5p hsa-miR-4481 hsa-miR-6720-5p hsa-miR-3605-3p hsa-miR-7106-5p hsa-miR-4708-3p hsa-miR-6500-3p hsa-miR-1827 hsa-miR-34b-3p hsa-miR-508-5p hsa-miR-4768-3p hsa-miR-6884-5p hsa-miR-2277-3p hsa-miR-8085 hsa-miR-30c-2-3p hsa-miR-6736-5p hsa-miR-4722-5p hsa-miR-4745-5p hsa-miR-6808-5p hsa-miR-766-3p
hsa-miR-6742-3p hsa-miR-6731-5p hsa-miR-125b-5p hsa-miR-30c-1-3p hsa-miR-4252 hsa-miR-6771-5p hsa-miR-485-5p hsa-miR-661 hsa-miR-7703 hsa-miR-542-3p hsa-miR-3614-5p hsa-miR-4793-3p hsa-miR-1262 hsa-miR-6077 hsa-miR-665 hsa-miR-6512-3p hsa-miR-216b-5p hsa-miR-940 hsa-miR-7160-5p hsa-miR-25-3p hsa-miR-6788-5p hsa-miR-328-3p hsa-miR-6776-5p hsa-miR-6746-5p hsa-miR-4478
hsa-miR-4701-3p hsa-miR-4649-3p hsa-miR-216a-5p hsa-miR-6849-3p hsa-miR-561-5p hsa-miR-3929 hsa-miR-6778-5p hsa-miR-5690

microRNA set: ribonuclease H2 complex (GO:0032299)
